Organism: Sus scrofa
Source: Gene Ontology annotations
Aspect: biological process
Evidence codes: IBA biological aspect of ancestor

Genes annotated directly (1):
- VAMP4 (vesicle associated membrane protein 4): involved in, IBA

Further genes annotated to more specific terms (7):
ACSL3, CLN3, CNST, LYPLA1, LYPLAL1, PKDCC, RACK1

GO term: regulation of Golgi to plasma membrane protein transport
Any process that modulates the frequency, rate or extent of the transport of proteins from the Golgi to the plasma membrane.
Identifier: GO:0042996
Parent terms: is a regulation of protein transport; is a regulation of vesicle-mediated transport; is a regulation of protein localization to plasma membrane
Regulates: regulates Golgi to plasma membrane protein transport
Child terms with annotated genes: negative regulation of Golgi to plasma membrane protein transport (3); positive regulation of Golgi to plasma membrane protein transport (4)
